Organism: Saccharomyces cerevisiae S288C
Source: Alliance of Genome Resources disease annotations
Evidence codes: IEA electronic annotation

Associated genes (1):
- MCM6 (MCM DNA helicase complex subunit MCM6): implicated via orthology, IEA based on MCM6 (Hsa)

Disease: lactose intolerance
A carbohydrate metabolic disorder that is characterized by the impaired ability to digest lactose.
Identifier: DOID:10604
Synonyms: alactasia; Dairy Product Intolerance; Hypolactasia; Lactose Malabsorption; LM - lactose malabsorption; milk sugar intolerance
Parent terms: is a carbohydrate metabolic disorder; is a Malabsorption Syndromes
